Organism: Nakaseomyces glabratus CBS 138
Source: Gene Ontology annotations
Aspect: biological process
Evidence codes: IDA direct assay; IEA electronic annotation

Genes annotated directly (1):
- VIK1 (Vik1p): acts upstream of or within, IDA PMID:23043140

Genes annotated directly: acts upstream of or within, IEA (5):
- CAGL0J08888g
- CAGL0M13607g
- CAGL0F03091g
- CAGL0B02497g
- TUB2 (beta-tubulin)

Further genes annotated to more specific terms (23):
- CAGL0B03641g
- CAGL0C02453g
- CAGL0D02684g
- CAGL0D05808g
- CAGL0G07359g
- CAGL0G08558g
- CAGL0H09438g
- CAGL0I02464g
- CAGL0I07029g
- CAGL0J05742g
- CAGL0J06798g
- CAGL0J10450g
- CAGL0J11638g
- CAGL0K08294g
- CAGL0K08954g
- CAGL0L04136g
- CAGL0L05104g
- CAGL0L10252g
- CAGL0M02189g
- CAGL0M07898g
- CBK1 (serine/threonine protein kinase CBK1)
- KAR3 (Kar3p)
- VIP1 (inositol polyphosphate kinase VIP1)

GO term: microtubule-based process
Any cellular process that depends upon or alters the microtubule cytoskeleton, that part of the cytoskeleton comprising microtubules and their associated proteins.
Identifier: GO:0007017
Parent terms: is a cellular process
Child terms with annotated genes: microtubule cytoskeleton organization (17); microtubule-based movement (15); microtubule organizing center organization (5); spindle elongation (4); spindle midzone assembly (2)
